Organism: Homo sapiens
Source: Human Phenotype Ontology gene annotations

Genes with this phenotype in their diseases (44):
- NIN (ninein): Microcephalic primordial dwarfism, Dauber type (ORPHA:319675, frequent)
- HDAC8 (histone deacetylase 8): Cornelia de Lange syndrome (ORPHA:199, frequent)
- PRIM1 (DNA primase subunit 1): primordial dwarfism-immunodeficiency-lipodystrophy syndrome (OMIM:620005, 5/5)
- GATA3 (GATA binding protein 3): Hypoparathyroidism-sensorineural deafness-renal disease syndrome (ORPHA:2237, very rare)
- TSHB (thyroid stimulating hormone subunit beta): isolated thyroid-stimulating hormone deficiency (OMIM:275100)
- TRMT10A (tRNA methyltransferase 10A): Primary microcephaly-mild intellectual disability-young-onset diabetes syndrome (ORPHA:391408, occasional)
- LHX4 (LIM homeobox 4): short stature-pituitary and cerebellar defects-small sella turcica syndrome (OMIM:262700)
- STAT4 (signal transducer and activator of transcription 4): Oligoarticular juvenile idiopathic arthritis (ORPHA:85410, occasional)
- MCCC1 (methylcrotonyl-CoA carboxylase subunit 1): 3-methylcrotonyl-CoA carboxylase 1 deficiency (OMIM:210200, 1/1)
- EBP (EBP cholestenol delta-isomerase): X-linked dominant chondrodysplasia punctata (ORPHA:35173, occasional)
- CTBP1 (C-terminal binding protein 1): Wolf-Hirschhorn syndrome (OMIM:194190, frequent)
- MAU2 (MAU2 sister chromatid cohesion factor): Cornelia de Lange syndrome (ORPHA:199, frequent)
- NIPBL (NIPBL cohesin loading factor): Cornelia de Lange syndrome (ORPHA:199, frequent)
- SMC3 (structural maintenance of chromosomes 3): Cornelia de Lange syndrome (ORPHA:199, frequent)
- POU1F1 (POU class 1 homeobox 1): pituitary hormone deficiency, combined, 1 (OMIM:613038)
- CPLX1 (complexin 1): Wolf-Hirschhorn syndrome (OMIM:194190, frequent)
- RBMX (RNA binding motif protein X-linked): Severe X-linked intellectual disability, Gustavson type (ORPHA:3078, very frequent)
- IL2RA (interleukin 2 receptor subunit alpha): Oligoarticular juvenile idiopathic arthritis (ORPHA:85410, occasional)
- PTPN22 (protein tyrosine phosphatase non-receptor type 22): Oligoarticular juvenile idiopathic arthritis (ORPHA:85410, occasional)
- NSD2 (nuclear receptor binding SET domain protein 2): Wolf-Hirschhorn syndrome (OMIM:194190, frequent)
- BRD4 (bromodomain containing 4): Cornelia de Lange syndrome (ORPHA:199, frequent)
- IL2RB (interleukin 2 receptor subunit beta): Oligoarticular juvenile idiopathic arthritis (ORPHA:85410, occasional)
- INSR (insulin receptor): Rabson-Mendenhall syndrome (ORPHA:769, frequent)
- BLM (BLM RecQ like helicase): Bloom syndrome (ORPHA:125, very frequent)
- ANKRD55 (ankyrin repeat domain 55): Oligoarticular juvenile idiopathic arthritis (ORPHA:85410, occasional)
- LETM1 (leucine zipper and EF-hand containing transmembrane protein 1): Wolf-Hirschhorn syndrome (OMIM:194190, frequent)
- SMC1A (structural maintenance of chromosomes 1A): Cornelia de Lange syndrome (ORPHA:199, frequent)
- IGF1 (insulin like growth factor 1): Growth delay due to insulin-like growth factor type 1 deficiency (ORPHA:73272, very frequent)
- WHCR (Wolf-Hirschhorn syndrome): Wolf-Hirschhorn syndrome (OMIM:194190, frequent)
- ERCC8 (ERCC excision repair 8, CSA ubiquitin ligase complex subunit): Cockayne syndrome type 1 (OMIM:216400)
- TBC1D20 (TBC1 domain family member 20): Warburg micro syndrome 4 (OMIM:615663, 7/7)
- RAD21 (RAD21 cohesin complex component): Cornelia de Lange syndrome (ORPHA:199, frequent)
- STAT5B (signal transducer and activator of transcription 5B): Laron syndrome with immunodeficiency (ORPHA:220465, very frequent)
- EMG1 (EMG1 N1-specific pseudouridine methyltransferase): Bowen-Conradi syndrome (ORPHA:1270, very frequent)
- PTPN2 (protein tyrosine phosphatase non-receptor type 2): Oligoarticular juvenile idiopathic arthritis (ORPHA:85410, occasional)
- CD247 (CD247 molecule): Oligoarticular juvenile idiopathic arthritis (ORPHA:85410, occasional)
- RNU4ATAC (RNA, U4atac small nuclear): microcephalic osteodysplastic primordial dwarfism type I (OMIM:210710)
- SHPK (sedoheptulokinase): Isolated sedoheptulokinase deficiency (ORPHA:440713, frequent)
- GNPTAB (N-acetylglucosamine-1-phosphate transferase subunits alpha and beta): mucolipidosis type II (OMIM:252500)
- FGFRL1 (fibroblast growth factor receptor like 1): Wolf-Hirschhorn syndrome (OMIM:194190, frequent)
- PPP1R15B (protein phosphatase 1 regulatory subunit 15B): Primary microcephaly-mild intellectual disability-young-onset diabetes syndrome (ORPHA:391408, occasional)
- WFS1 (wolframin ER transmembrane glycoprotein): Wolfram-like syndrome (ORPHA:411590, occasional)
- RYR1 (ryanodine receptor 1): Congenital multicore myopathy with external ophthalmoplegia (ORPHA:98905, occasional)
- RPL10 (ribosomal protein L10): X-linked microcephaly-growth retardation-prognathism-cryptorchidism syndrome (ORPHA:435938, obligate)

Phenotype: Severe postnatal growth retardation
Severely slow or limited growth after birth, being four standard deviations or more below age- and sex-related norms.
Identifier: HP:0008850
Synonyms: Marked growth retardation; Severe growth delay in children; Severe postnatal growth deficiency; Severe postnatal growth failure
Parent terms: is a Postnatal growth retardation
